PMC8767007-Table 1.XLSX-UP CVD-GSE67492
Homo sapiens, Enrichr library Rummagene signatures

Study: PMC8767007, GSE67492
Set type: gene sets mined from supplementary tables of open-access papers
Resource: https://rummagene.com/

Labelled up (34):
- SNRPN (small nuclear ribonucleoprotein polypeptide N)
- CSDC2 (cold shock domain containing C2)
- PECAM1 (platelet and endothelial cell adhesion molecule 1)
- AQP7 (aquaporin 7)
- POSTN (periostin)
- PGAM2 (phosphoglycerate mutase 2)
- ACADVL (acyl-CoA dehydrogenase very long chain)
- MYL6 (myosin light chain 6)
- EDNRB (endothelin receptor type B)
- TIMP3 (TIMP metallopeptidase inhibitor 3)
- COX7B (cytochrome c oxidase subunit 7B)
- COX6B1 (cytochrome c oxidase subunit 6B1)
- FBLN5 (fibulin 5)
- GSN (gelsolin)
- CAV1 (caveolin 1)
- SRGN (serglycin)
- SERPINF1 (serpin family F member 1)
- AQP7P3 (aquaporin 7 pseudogene 3)
- RPL13 (ribosomal protein L13)
- STEAP4 (STEAP4 metalloreductase)
- FABP4 (fatty acid binding protein 4)
- F8 (coagulation factor VIII)
- PLPP3 (phospholipid phosphatase 3)
- GLUL (glutamate-ammonia ligase)
- TM4SF1 (transmembrane 4 L six family member 1)
- SOD2 (superoxide dismutase 2)
- ADGRF5 (adhesion G protein-coupled receptor F5)
- SERPINA3 (serpin family A member 3)
- SNURF (SNRPN upstream open reading frame)
- AQP7B (aquaporin 7B)
- MFAP5 (microfibril associated protein 5)
- SPARCL1 (SPARC like 1)
- TIMP4 (TIMP metallopeptidase inhibitor 4)
- NID1 (nidogen 1)
